Organism: Homo sapiens
Source: miEAA, GO Annotations indirect mature

microRNAs (2):
hsa-miR-615-3p hsa-miR-92a-3p

microRNA set: orthogonal dichotomous subdivision of terminal units involved in lung branching morphogenesis (GO:0060488)
